GW827654A
Homo sapiens, Probes & Drugs

Targets (20):
- ABL1 (ABL proto-oncogene 1, non-receptor tyrosine kinase): inhibitor; biochemical pActivity 5.74
- ABL2 (ABL proto-oncogene 2, non-receptor tyrosine kinase): inhibitor; biochemical pActivity 6.4
- ADCK1 (aarF domain containing kinase 1): inhibitor; biochemical pActivity 5.82
- AURKA (aurora kinase A): inhibitor; biochemical pActivity 6.54
- AURKB (aurora kinase B): inhibitor; biochemical pActivity 6.15
- BCR (BCR activator of RhoGEF and GTPase): inhibitor; biochemical pActivity 5.84
- CDK10 (cyclin dependent kinase 10): inhibitor; biochemical pActivity 5.8
- DDR1 (discoidin domain receptor tyrosine kinase 1): inhibitor; biochemical pActivity 6.83
- DDR2 (discoidin domain receptor tyrosine kinase 2): inhibitor; biochemical pActivity 6.46
- FES (FES proto-oncogene, tyrosine kinase): inhibitor; biochemical pActivity 5.91
- FLT3 (fms related receptor tyrosine kinase 3): inhibitor; biochemical pActivity 6.95
- FLT4 (fms related receptor tyrosine kinase 4): inhibitor; biochemical pActivity 6.96
- KDR (kinase insert domain receptor): biochemical pActivity 8.4
- MAP3K4 (mitogen-activated protein kinase kinase kinase 4): inhibitor; biochemical pActivity 5.75
- MAP4K1 (mitogen-activated protein kinase kinase kinase kinase 1): inhibitor; biochemical pActivity 6.25
- MET (MET proto-oncogene, receptor tyrosine kinase): inhibitor; biochemical pActivity 5.86
- PDGFRB (platelet derived growth factor receptor beta): inhibitor; biochemical pActivity 5.73
- RET (ret proto-oncogene): inhibitor; biochemical pActivity 7.64
- TNK1 (tyrosine kinase non receptor 1): inhibitor; biochemical pActivity 7.06
- TNK2 (tyrosine kinase non receptor 2): inhibitor; biochemical pActivity 6.53
